Organism: Rattus norvegicus
Source: miEAA, miRWalk GO mature

microRNAs (5):
- rno-let-7d-5p
- rno-miR-124-3p
- rno-miR-134-5p
- rno-miR-290
- rno-miR-376b-5p

microRNA set: GO0002544 chronic inflammatory response
